17699763-Table2
Homo sapiens, Harmonizome dataset GeneSigDB Published Gene Signatures

Study: PMID:17699763
Link: http://genesigdb.org/genesigdb/signaturedetail.jsp?signatureId=17699763-Table2
Set type: PubMedID
Association: gene-PubMedID associations by PubMedID of publication reporting gene signature
Measurement: association by data aggregation

Genes (29):
ACKR3, AMIGO2, ARNT2, CCL20, CGA, CHI3L1, CHST2, COL3A1, DEFB106A, EP300, ETS1, FN1, GJB2, GRHL1, HP, IGFBP3, IGFL1, IL1R1, IL33, ITGB6, MAP1B, MUC1, MUC4, MUC5B, POTEKP,
RARRES1, S100A8, TMPRSS4, VCAN
